Organism: Macaca mulatta
Source: Gene Ontology annotations
Aspect: biological process
Evidence codes: IEA electronic annotation

Genes annotated directly (2):
- FAIM2 (Fas apoptotic inhibitory molecule 2): involved in, IEA
- FOXP2 (forkhead box P2): involved in, IEA

GO term: cerebellar Purkinje cell differentiation
The process in which neuroblasts acquire specialized structural and/or functional features that characterize the mature cerebellar Purkinje cell. Differentiation includes the processes involved in commitment of a neuroblast to a Purkinje cell fate. A Purkinje cell is an inhibitory GABAergic neuron found in the cerebellar cortex that projects to the deep cerebellar nuclei and brain stem.
Identifier: GO:0021702
Parent terms: is a cell differentiation in hindbrain; is a central nervous system neuron differentiation; is a GABAergic neuron differentiation; part of cerebellar Purkinje cell layer formation
